Organism: Homo sapiens
Source: Gene Ontology annotations
Aspect: biological process
Evidence codes: IBA biological aspect of ancestor; IDA direct assay; IEA electronic annotation; IMP mutant phenotype; NAS non-traceable author statement; TAS traceable author statement

Genes annotated directly (15):
- VPS4A (vacuolar protein sorting 4 homolog A): involved in, IMP PMID:15075231
- TGFBRAP1 (transforming growth factor beta receptor associated protein 1): involved in, IMP PMID:25266290; NAS PMID:31092635; IBA
- VPS11 (VPS11 core subunit of CORVET and HOPS complexes): involved in, IMP PMID:21148287; NAS PMID:24554770; NAS PMID:31092635
- SAMD9 (sterile alpha motif domain containing 9): involved in, IDA PMID:24029230
- RAB14 (RAB14, member RAS oncogene family): involved in, IDA PMID:20534812
- RAB4B (RAB4B, member RAS oncogene family): involved in, IDA PMID:20534812
- VPS41 (VPS41 subunit of HOPS complex): involved in, IMP PMID:23167963; NAS PMID:24554770; IEA; IBA
- VPS16 (VPS16 core subunit of CORVET and HOPS complexes): involved in, NAS PMID:24554770; NAS PMID:31092635
- VPS18 (VPS18 core subunit of CORVET and HOPS complexes): involved in, NAS PMID:24554770; NAS PMID:31092635
- RUFY1 (RUN and FYVE domain containing 1): involved in, IDA PMID:20534812
- NSF (N-ethylmaleimide sensitive factor, vesicle fusing ATPase): involved in, TAS PMID:15613468
- VPS33A (VPS33A core subunit of CORVET and HOPS complexes): involved in, NAS PMID:24554770; NAS PMID:31092635
- VPS8 (VPS8 subunit of CORVET complex): involved in, IMP PMID:25266290; NAS PMID:31092635; IBA
- VPS39 (VPS39 subunit of HOPS complex): involved in, IDA PMID:23167963; NAS PMID:24554770
- ANKFY1 (ankyrin repeat and FYVE domain containing 1): involved in, IDA PMID:15328530

Complexes and other annotated entities (2):
- CORVET tethering complex: involved in, NAS PMID:31092635
- HOPS tethering complex: involved in, NAS PMID:24554770

GO term: endosomal vesicle fusion
The homotypic fusion of endocytic vesicles to form or add to an early endosome.
Identifier: GO:0034058
Synonyms: endosome vesicle fusion
Parent terms: is a vesicle fusion
